Relations of Homo sapiens RTL6 in curated interaction databases, through Pathway Commons

RTL6 interacts with BATF3 (IntAct/BioGRID) [PMID 28514442, 33961781]; DDIT3 (IntAct/BioGRID) [PMID 20562859, 33961781]; GOPC (IntAct/BioGRID) [PMID 28514442, 33961781]; KCNE3 (BioGRID) [PMID 33961781]; MAFF (IntAct/BioGRID) [PMID 26186194, 28514442, 33961781]; NXF1 (BioGRID) [PMID 22658674]; PPFIBP2 (BioGRID) [PMID 33961781]; SHARPIN (IntAct/BioGRID) [PMID 30561431]; STX18 (IntAct/BioGRID) [PMID 26186194, 28514442, 33961781]; TERF2 (BioGRID) [PMID 20811636]; TOP3B (BioGRID) [PMID 35748872]; VIRMA (BioGRID) [PMID 29507755].